Relations of Homo sapiens LPAR3 in MSigDB transcription factor motif sets, through Pathway Commons

LPAR3 has its expression controlled by TCF3.